Organism: Homo sapiens
Source: GenCC gene-disease validity submissions

Genes (1):
- PERP (p53 apoptosis effector related to PMP22): moderate (autosomal dominant, Ambry Genetics); strong (autosomal dominant, Labcorp Genetics (formerly Invitae)) PMID:15797384 PMID:30321533; strong (autosomal dominant, G2P) PMID:31361044 PMID:34265120; strong (autosomal recessive, PanelApp Australia) PMID:30321533 PMID:31361044

Disease: Olmsted syndrome 2
Identifier: MONDO:0030961
